Organism: Xenopus tropicalis
Source: Alliance of Genome Resources disease annotations
Evidence codes: IEA electronic annotation

Associated genes (1):
- csf3r (colony stimulating factor 3 receptor): implicated via orthology, IEA based on CSF3R (Hsa)

Disease: chronic neutrophilic leukemia
A chronic leukemia characterized by neutrophilic leukocytosis with no detectable Philadelphia chromosome or BCR/ABL fusion gene.
Identifier: DOID:0080187
Synonyms: chronic neutrophilic leukemias
Parent terms: is a myeloid neoplasm; is a chronic leukemia
